Organism: Homo sapiens
Source: ChEA3 tissue library, adipose
Content: genes co-expressed with the factor in samples of this tissue

Co-expressed genes (300):
DISP2, RP11-307A17.2, TRPV3, BCLAF3, RFFL, RPP14, LILRA5, ESCO1, STAP2, KCNMB3, RP11-47I22.4, EPHA10, ZNF257, TPRXL, LRRTM2, PCDHA4, ZNF559, SAMD5, ANKUB1, ZNF99, CCP110, BBS9, ZNF445, DNAJC2, RP11-603J24.9,
CTD-3006G17.2, ZNF80, AMT, FLT3LG, PON3, FAM120C, ZNF430, CTD-3105H18.18, RP11-480I12.9, AHSP, PHF8, RBM14-RBM4, MYO3A, PIGFP2, SEPTIN1, XXBAC-B562F10.11, OR4K8P, PRPF38AP2, RP11-420K14.9, IFITM5, EIF1P3, ACTBP8, HNRNPA1P4, HRNR, RP11-87C12.2,
STON2, RHEX, ZNF329, OR5BK1P, VWA5B2, MMAA, FRG1EP, CH17-184J24.1, FTH1P10, MAFA, ANXA2P2, RP11-20I23.1, SNORC, TEKT3, PLPPR3, SPTBN4, SCD5, UBE2Q2P2, PCDHB5, SCNN1A, TMEM192, MAP3K12, UBN2, OLR1, CENPC,
RUBCNL, NAIP, MYCL, CYB5R2, SLC16A10, RP4-791C19.1, VPS26C, PPIP5K2, RSBN1L, CDH12, ZFP62, POC5, TAF5, BTBD19, RP11-561B11.2, ASPHD2, TTC21A, IFT172, BRD7P2, KRT8P12, H4C9, STIL, BPTF, BLOC1S3, IL17RA,
MXD3, WDR89, SOX6, PSMD9, LATS1, KYNU, MTO1, SBK1, AGO3, LBX2, TOR1B, ABCC10, PDE3A, SLC18A2, RCOR2, FAM241A, PKD1L1, KIAA1614, DTYMK, ZBTB48, GTF2IP20, ZSWIM9, ARMH3, PGPEP1, GNRHR2,
WDPCP, PHACTR1, PRDM2, HELB, RORA, SHPRH, TPD52, NOVA2, DIP2A, KLRD1, ICE2, ZNF426, FRK, ERI2, AFF2, KIAA1328, TMEM182, KLHL2, ZNF431, CEP250, LY9, OLA1P3, KMT2A, WFDC1, MARF1,
OSBPL7, PARP15, PTRH2, SLC12A6, SPN, ZC3H12D, LEPROTL1, ZNF554, TRAF3IP3, CFAP251, ARHGAP25, ANKRD36BP2, BOD1L1, ZNF519, CCDC125, TMEM209, ASXL2, MIPOL1, ODF2L, MTX3, ZNF248, RNFT2, AL023806.1, MDS2, PGM5P2,
FPR2, TTC16, FAM228B, RPAP2, NIBAN3, ZNF347, DNTTIP2, TNFRSF9, SLC35E3, ADGRF1, KPNA5, NOPCHAP1, TEX9, ATXN3, IYD, TFDP2, SFT2D2, ZNF713, REL, LCLAT1, PABIR3, FGD6, VCPIP1, FSIP2, RP11-169L17.3,
ZNF665, CFAP92, OR7D2, RP5-1000K24.2, SMC6, COL4A6, RASEF, ZKSCAN3, ABCC9, ZNF687, SLC10A5, KRI1, SULT1B1, PHF14, SLC37A3, SLFN12L, FAM227A, ALG11, UNC80, ATP9B, FAM47E, OPHN1, ADAMTSL3, RDH16, POU2AF1,
CYB5R4, ZNF670-ZNF695, CLNK, RP11-455G16.1, ZNF774, CTD-2311M21.2, ZC3H11D, RPH3A, C4orf36, PDE6A, RP11-153M7.3, ZNF714, ATP10B, LRRC57, CYSLTR1, ASTN2, NCMAP, CYB5R5, GPR82, OR7E94P, TMEM40, MAB21L3, NEDD4, ANKZF1, PACRGL,
RP11-231P20.2, RP11-526A4.1, CFAP54, IDO2, NOS1, BCL2L14, MCF2L2, CA5A, CDC20B, TMEM45A, P2RX5-TAX1BP3, GMEB1, FCRL2, PLD1, ACBD7, HYKK, PCDHA9, HOPX, LINC02898, C4BPB, GLB1L3, SPINK9, SLC27A5, ZNF556, PEX39,
BLOC1S6, ZNF620, C12orf76, STK33, DPY19L2P2, CCDC30, RNF121, MAST3, KLHL6, CFAP97D1, C2orf81, INTU, RGMA, CDYL, SLC28A2, TBC1D32, KIAA2012, PGS1, AC008072.1, DCDC1, SGSM1, TMCC2, RPS6KA5, ANXA13, MTCO1P1

Transcription factor: ZNF101 (zinc finger protein 101)
